Organism: Homo sapiens
Source: Human Phenotype Ontology gene annotations

Genes with this phenotype in their diseases (6):
- ADAMTSL2 (ADAMTS like 2): geleophysic dysplasia 1 (OMIM:231050, 8/10)
- COL9A1 (collagen type IX alpha 1 chain): Stickler syndrome, type 4 (OMIM:614134, 2/4)
- PEX5 (peroxisomal biogenesis factor 5): rhizomelic chondrodysplasia punctata type 5 (OMIM:616716, 1/4)
- RNU4ATAC (RNA, U4atac small nuclear): Roifman syndrome (ORPHA:353298, frequent)
- TRPV4 (transient receptor potential cation channel subfamily V member 4): spondylometaphyseal dysplasia, Kozlowski type (OMIM:184252, 5/6)
- UFSP2 (UFM1 specific peptidase 2): hip dysplasia, Beukes type (OMIM:142669)

Phenotype: Irregular capital femoral epiphysis
Irregular surface of the normally relatively smooth capital femoral epiphysis.
Identifier: HP:0005041
Synonyms: Irregular end part of innermost thighbone; Irregular proximal femoral epiphyses
Parent terms: is a Irregular femoral epiphysis; is a Abnormality of the epiphysis of the femoral head
